Organism: Homo sapiens
Source: Enrichr library HuBMAP ASCT plus B augmented w RNAseq Coexpression
Set type: marker genes of a cell type
Resource: https://hubmapconsortium.github.io/ccf-asct-reporter/

Genes (100):
ADAMTS12 ADAMTSL1 ADGRL2 ADGRL4 AMOTL2 ANGPTL2 ANTXR1 APBB2 ARSJ BGN BMPER C1QTNF5 CACNA2D1 CALD1 CCDC80 CDH11 CHST3 COL12A1 COL16A1 COL3A1 COL4A1 COL4A2 COL5A1 COL5A2 DDAH1
DDR2 DKK3 DST DZIP1 EDIL3 EDNRA EFEMP1 EGFR EML1 FAM114A1 FAT1 FAT4 FBN1 FBXL7 FERMT2 FKBP9 FN1 FSTL1 GJA1 GNG12 HTRA1 LAMA4 LAMB1 LARP6 LIFR
LOX LRIG3 MAGI1 MAP1B MEIS2 MPDZ NAV2 NCKAP1 NLGN4Y NR2F1 NR2F2 NUAK1 PALLD PAPPA PAPSS2 PARD3B PARVA PCDH18 PHLDB1 PLOD2 PLPP3 PLSCR4 POSTN PPP1R3C PRICKLE2
PRRX1 PTPN21 PTPRG RAI14 RASSF8 RGS4 RND3 SCARA3 SH3D19 SLIT2 SMARCA1 SNAI2 SRPX SRPX2 STARD13 SULF1 SYDE1 TEAD1 TENM3 TJP1 TMEM47 TPM1 UACA WWTR1 YAP1

Gene set: Exc L5-6 Fezf2 Sh2D1B (id:226)
